hereditary spastic paraplegia 53
Xenopus tropicalis, Alliance of Genome Resources disease annotations

A hereditary spastic paraplegia that has material basis in mutation in the VPS37A gene on chromosome 8p22.

Identifier: DOID:0110805
Synonyms: autosomal recessive spastic paraplegia 53; autosomal recessive spastic paraplegia type 53; SPG53
Parent terms: is a autosomal recessive disease; is a hereditary spastic paraplegia
Evidence codes: IEA electronic annotation

Associated genes (1):
- vps37a (vacuolar protein sorting 37 homolog A): implicated via orthology, IEA based on VPS37A (Hsa)
